neonatal inflammatory skin and bowel disease 1
Mus musculus, Alliance of Genome Resources disease annotations

An autoinflammatory disease that has material basis in homozygous mutation in the ADAM17 gene on chromosome 2p25.

Identifier: DOID:0061192
Synonyms: ADAM17-RELATED CONDITION; NISBD1
Parent terms: is a autosomal recessive disease; is a autoinflammatory disease; is a myocarditis; is a Neonatal Inflammatory Skin and Bowel Disease
Evidence codes: IEA electronic annotation

Associated genes (1):
- Adam17 (a disintegrin and metallopeptidase domain 17): implicated via orthology, IEA based on ADAM17 (Hsa)
